galactokinase deficiency
Homo sapiens, GenCC gene-disease validity submissions

Identifier: MONDO:0009255

Genes (1):
- GALK1 (galactokinase 1): definitive (autosomal recessive, ClinGen) PMID:7670469 PMID:10521295; strong (autosomal recessive, Labcorp Genetics (formerly Invitae)) PMID:230200 PMID:7670469; definitive (autosomal recessive, Myriad Women's Health); supportive (autosomal recessive, Orphanet) PMID:10521295; 3 more
